Hyperconvex fingernails
Homo sapiens, Enrichr library DisGeNET

Set type: genes associated with a disease
Resource: https://www.disgenet.org

Genes (9):
CPLX1, CTBP1, FGFRL1, LETM1, MBTPS2, NSD2, PLEC, RPS6KA3, TP63
